Drugs and their targets in the Therapeutic Target Database (DSigDB)
Organism: Homo sapiens

glyburide: drug s of KCNJ5; blocker of KCNJ5
Cromakalim: activator of KCNJ5
Levcromakalim: activator of KCNJ5
CHEMBL270071: inhibitor of KCNN4, KCNMA1
CHEMBL270704: inhibitor of KCNN4, KCNMA1
Tritylamine: inhibitor of KCNN4, KCNMA1
CHEMBL498086: inhibitor of KCNN4, KCNMA1
chlorzoxazone: activator of KCNN4, KCNMA1; drug s of KCNN4, KCNMA1
CHEMBL42205: inhibitor of KCNN4, KCNMA1
Halofantrine: drug s of KCNN4, KCNMA1; blocker of KCNN4, KCNMA1
CHEMBL258604: inhibitor of KCNN4, KCNMA1
CHEMBL270913: inhibitor of KCNN4, KCNMA1
Flindokalner: modulator of KCNN4, KCNMA1
FT-0688988: drug s of KCNN4, KCNMA1; blocker of KCNN4, KCNMA1
CHEMBL260736: inhibitor of KCNN4, KCNMA1
CHEMBL406683: inhibitor of KCNN4, KCNMA1
UNII-Q1B712V03A: blocker of KCNA5, KCNN4, KCNMA1; drug s of KCNN4, KCNMA1
TRAM-34: inhibitor of KCNN4, KCNMA1
CHEMBL261828: inhibitor of KCNN4, KCNMA1
CHEMBL261606: inhibitor of KCNN4, KCNMA1
methyl triphenylacetate: inhibitor of KCNN4, KCNMA1
CHEMBL271167: inhibitor of KCNN4, KCNMA1
Quinine: drug s of KCNN4, KCNMA1; blocker of KCNN4, KCNMA1
Senicapoc: inhibitor of KCNN4, KCNMA1; drug s of KCNN4, KCNMA1; blocker of KCNN4, KCNMA1
N,N-Dimethyl-2,2,2-triphenylacetamide: inhibitor of KCNN4, KCNMA1
CHEMBL272040: inhibitor of KCNN4, KCNMA1
CHEMBL272039: inhibitor of KCNN4, KCNMA1
CHEMBL332826: blocker of KCNQ1
CHEMBL298475: inhibitor of KCNQ1
CHEMBL122865: inhibitor of KCNQ1
CHEMBL121751: inhibitor of KCNQ1
indapamide: drug s of KCNQ1; blocker of KCNQ1
CHEMBL122341: inhibitor of KCNQ1
CHEMBL431682: inhibitor of KCNQ1
CHEMBL16900: inhibitor of KCNQ1
Retigabine: activator of KCNQ4; drug s of KCNQ4
KRN-633: inhibitor of KDR; drug s of KDR
CHEMBL388936: inhibitor of KDR
CHEMBL198022: inhibitor of KDR
CHEMBL184971: inhibitor of KDR
